# Heparin-binding

Organism: Homo sapiens
Source: Human Protein Atlas

Genes (91):
MDK, FGF7, HDGF, NRP1, FGF4, VTN, FSTL1, THBS2, FGFR1, SOD3, APP, PCOLCE2, LAMC2, COL5A1, IMPG1, SLIT2, CCN1, RSPO3, ANGPTL3, PGF, IMPG2, PRG2, COL13A1, PRELP, FN1,
LXN, COMP, FBN1, PTN, HRG, SERPINC1, LTBP2, CCL8, RPL22, FGF9, RPL29, VEGFB, ADA2, SAA1, RSPO4, LTF, APOE, ANOS1, CCL7, SERPINA10, CCL15, CCL23, APOH, LPL, LIPH,
FGF1, VEGFA, FURIN, PTPRS, F11, CCN2, ADAMTS3, SERPINA5, LIPG, FGFBP3, COL25A1, HBEGF, POSTN, SERPINE2, SOST, MSTN, RSPO1, AZU1, APOB, AOC1, LIPI, ADAMTS1, LRPAP1, FGF2, SERPIND1,
PRSS57, FBLN7, THBS1, ADGRG1, APLP1, PF4, NRP2, FGFR2, MPIG6B, LIPC, ADAMTS8, GREM2, PTPRF, PF4V1, RSPO2, CXCL6
